HP_LATE_FIRST_TRIMESTER_ONSET
Homo sapiens, MSigDB 2026.2.Hs, Human Phenotype Ontology

Late first trimester onset. This term refers to a phenotypic feature that was first observed prior to birth in the first trimester during the early fetal period, which is defined as 11 0/7 to 13 6/7 weeks of gestation (inclusive). []

Exact source: HP:0034199

Members (14):
- BMPER (BMP binding endothelial regulator)
- FLNA (filamin A)
- PLXND1 (plexin D1)
- COG8 (component of oligomeric golgi complex 8)
- TXNDC15 (thioredoxin domain containing 15)
- RAB34 (RAB34, member RAS oncogene family)
- FGFR3 (fibroblast growth factor receptor 3)
- ZSWIM6 (zinc finger SWIM-type containing 6)
- KMT2D (lysine methyltransferase 2D)
- TBXT (T-box transcription factor T)
- DST (dystonin)
- DMRT2 (doublesex and mab-3 related transcription factor 2)
- B9D1 (B9 domain containing 1)
- CHUK (component of inhibitor of nuclear factor kappa B kinase complex)
